Phenotype: anterior lateral line neuromast hair cell development
Species: Danio rerio
Database: ZFIN single-gene phenotypes, by affected structure or process
Description: The process whose specific outcome is the progression of an anterior lateral line neuromast hair cell over time, from its formation to the mature structure. A neuromast hair cell is a hair cell that acts as a sensory receptor of the neuromast; it is morphologically polarized as a result of the relative position of the single kinocilium and the clusters of stereocilia on its apical surface. Cell development does not include the steps involved in committing a cell to a specific fate.
Identifier: GO:0035676
Parent terms: is a neuromast hair cell development; part of anterior lateral line neuromast hair cell differentiation
Aspect: biological process

Genes whose perturbation gives this phenotype (1):
- s1pr2 (sphingosine-1-phosphate receptor 2): (disrupted) WT + MO1-s1pr2 ZDB-PUB-131122-15
